# autosomal dominant nonsyndromic deafness 16

Organism: Rattus norvegicus
Source: Rat Genome Database disease ontology annotations
Evidence codes: ISO sequence orthology

An autosomal dominant nonsyndromic deafness that has material basis in variation in the chromosome region 2q23-q24.3.

Genes annotated directly (1):
- Strc (stereocilin): ISO from ClinVar PMID:22147502

Identifier: DOID:0110547
Synonyms: autosomal dominant deafness 16; AUTOSOMAL DOMINANT NONSYNDROMIC HEARING LOSS 16; DFNA16
Parent terms: is a autosomal dominant nonsyndromic deafness
